Kinase: Kit (KIT proto-oncogene, receptor tyrosine kinase)
Organism: Homo sapiens
Source: KEA3, NetworKIN library
Content: substrates predicted by NetworKIN

Predicted substrates (106):
- GRB10 (growth factor receptor bound protein 10)
- TUBB3 (tubulin beta 3 class III)
- STAT5A (signal transducer and activator of transcription 5A)
- PIK3R3 (phosphoinositide-3-kinase regulatory subunit 3)
- JAK2 (Janus kinase 2)
- EPOR (erythropoietin receptor)
- SPRED2 (sprouty related EVH1 domain containing 2)
- FIP1L1 (factor interacting with PAPOLA and CPSF1)
- BCR (BCR activator of RhoGEF and GTPase)
- DOK1 (docking protein 1)
- CLTC (clathrin heavy chain)
- CBL (Cbl proto-oncogene)
- LNPEP (leucyl and cystinyl aminopeptidase)
- MME (membrane metalloendopeptidase)
- GJA1 (gap junction protein alpha 1)
- KRT20 (keratin 20)
- CBLB (Cbl proto-oncogene B)
- TRAF6 (TNF receptor associated factor 6)
- FYN (FYN proto-oncogene, Src family tyrosine kinase)
- HSP90AA1 (heat shock protein 90 alpha family class A member 1)
- SOS1 (SOS Ras/Rac guanine nucleotide exchange factor 1)
- TET2 (tet methylcytosine dioxygenase 2)
- SDHA (succinate dehydrogenase complex flavoprotein subunit A)
- EPS15 (epidermal growth factor receptor pathway substrate 15)
- STAT3 (signal transducer and activator of transcription 3)
- EPN1 (epsin 1)
- CD5 (CD5 molecule)
- PROM1 (prominin 1)
- CRK (CRK proto-oncogene, adaptor protein)
- INPP5D (inositol polyphosphate-5-phosphatase D)
- SH2B2 (SH2B adaptor protein 2)
- INSR (insulin receptor)
- CALB2 (calbindin 2)
- SPRED1 (sprouty related EVH1 domain containing 1)
- SDC1 (syndecan 1)
- ITGA4 (integrin subunit alpha 4)
- RASA1 (RAS p21 protein activator 1)
- CD33 (CD33 molecule)
- NPM1 (nucleophosmin 1)
- CRKL (CRK like proto-oncogene, adaptor protein)
- GFAP (glial fibrillary acidic protein)
- CBLC (Cbl proto-oncogene C)
- NES (nestin)
- EWSR1 (EWS RNA binding protein 1)
- SYP (synaptophysin)
- KRT14 (keratin 14)
- IL4R (interleukin 4 receptor)
- KRT5 (keratin 5)
- GRB2 (growth factor receptor bound protein 2)
- PDGFRB (platelet derived growth factor receptor beta)
- PIK3R2 (phosphoinositide-3-kinase regulatory subunit 2)
- VIM (vimentin)
- SRC (SRC proto-oncogene, non-receptor tyrosine kinase)
- KIT (KIT proto-oncogene, receptor tyrosine kinase)
- ANO1 (anoctamin 1)
- ALCAM (activated leukocyte cell adhesion molecule)
- STAT5B (signal transducer and activator of transcription 5B)
- CREBBP (CREB binding lysine acetyltransferase)
- YES1 (YES proto-oncogene 1, Src family tyrosine kinase)
- CDH1 (cadherin 1)
- EPN3 (epsin 3)
- CD34 (CD34 molecule)
- PIK3CB (phosphatidylinositol-4,5-bisphosphate 3-kinase catalytic subunit beta)
- SH2B3 (SH2B adaptor protein 3)
- SH3GL1 (SH3 domain containing GRB2 like 1, endophilin A2)
- VAV1 (vav guanine nucleotide exchange factor 1)
- PIK3R1 (phosphoinositide-3-kinase regulatory subunit 1)
- DNTT (DNA nucleotidylexotransferase)
- CMA1 (chymase 1)
- IRS4 (insulin receptor substrate 4)
- EPN2 (epsin 2)
- BTK (Bruton tyrosine kinase)
- PIK3CA (phosphatidylinositol-4,5-bisphosphate 3-kinase catalytic subunit alpha)
- SPRY1 (sprouty RTK signaling antagonist 1)
- KRT7 (keratin 7)
- MPO (myeloperoxidase)
- PIK3CD (phosphatidylinositol-4,5-bisphosphate 3-kinase catalytic subunit delta)
- STAT1 (signal transducer and activator of transcription 1)
- IRS1 (insulin receptor substrate 1)
- RPS6KB1 (ribosomal protein S6 kinase B1)
- PDX1 (pancreatic and duodenal homeobox 1)
- PRKCA (protein kinase C alpha)
- KRT19 (keratin 19)
- MPL (MPL proto-oncogene, thrombopoietin receptor)
- TEC (tec protein tyrosine kinase)
- DND1 (DND microRNA-mediated repression inhibitor 1)
- IL7R (interleukin 7 receptor)
- ETV6 (ETS variant transcription factor 6)
- FER (FER tyrosine kinase)
- CD7 (CD7 molecule)
- CSF2RB (colony stimulating factor 2 receptor subunit beta)
- LCK (LCK proto-oncogene, Src family tyrosine kinase)
- DPM1 (dolichyl-phosphate mannosyltransferase subunit 1, catalytic)
- ITGAV (integrin subunit alpha V)
- ICAM1 (intercellular adhesion molecule 1)
- CALD1 (caldesmon 1)
- LYN (LYN proto-oncogene, Src family tyrosine kinase)
- PIK3C2B (phosphatidylinositol-4-phosphate 3-kinase catalytic subunit type 2 beta)
- CD19 (CD19 molecule)
- TP63 (tumor protein p63)
- FLI1 (Fli-1 proto-oncogene, ETS transcription factor)
- PIK3CG (phosphatidylinositol-4,5-bisphosphate 3-kinase catalytic subunit gamma)
- BCL2 (BCL2 apoptosis regulator)
- SORBS1 (sorbin and SH3 domain containing 1)
- KRT8 (keratin 8)
- IL9 (interleukin 9)
